Disease: myxoid liposarcoma
Species: Xenopus tropicalis
Database: Alliance of Genome Resources disease annotations
Description: A liposarcoma that is characterized by the presence of a hypocellular spindle cell proliferation set in a myxoid background and has material basis in chromosomal translocations.
Identifier: DOID:5363
Synonyms: myxoid/round cell liposarcoma; myxoid liposarcomas
Parent terms: is a liposarcoma
Evidence codes: IEA electronic annotation

Associated genes (1):
- ddit3 (DNA damage inducible transcript 3): implicated via orthology, IEA based on DDIT3 (Hsa)
